microRNA set: LZTR1
Species: Homo sapiens
Database: miEAA, NPInter mature

microRNAs (7):
hsa-miR-4282, hsa-miR-505-3p, hsa-miR-1296-5p, hsa-miR-15b-5p, hsa-miR-380-3p, hsa-miR-4276, hsa-miR-2909
